Organism: Homo sapiens
Source: DSigDB
Evidence: Therapeutic Target Database

Inhibitor (5):
TLR4, HNF4A, LY96, LTF, PLA2G2A

Compound: Lauric acid-12,12,12-d3
